# regulation of hormone secretion

Organism: Danio rerio
Source: Gene Ontology annotations
Aspect: biological process
Evidence codes: IBA biological aspect of ancestor; IEA electronic annotation

Any process that modulates the frequency, rate or extent of the regulated release of a hormone from a cell.

Genes annotated directly (2):
- cckar (cholecystokinin A receptor): involved in, IBA
- htr1aa (5-hydroxytryptamine receptor 1A a): involved in, IEA

Further genes annotated to more specific terms (20):
mcu, fshb, gcgb, rfx6, nmba, lhb, chga, aacs, si:dkey-211g8.9, cckbrb, si:dkey-206f10.1, syt7a, uqcc2, gcga, si:ch211-132f19.7, mtnr1ba, rfx3, mtnr1bb, gck, syt7b

Identifier: GO:0046883
Parent terms: is a regulation of cell communication; is a regulation of hormone levels; is a regulation of signaling; is a regulation of secretion by cell
Regulates: regulates hormone secretion
Child terms with annotated genes: regulation of gonadotropin secretion (1); positive regulation of hormone secretion (12); negative regulation of hormone secretion (1); regulation of peptide hormone secretion (16); regulation of steroid hormone secretion (2)
